Organism: Homo sapiens
Source: miEAA, miRPathDB GO Cellular component mature

microRNAs (20):
- hsa-let-7e-5p
- hsa-miR-15b-5p
- hsa-miR-193b-3p
- hsa-miR-27a-3p
- hsa-miR-3189-5p
- hsa-miR-324-3p
- hsa-miR-449b-3p
- hsa-miR-4660
- hsa-miR-4758-3p
- hsa-miR-4778-5p
- hsa-miR-484
- hsa-miR-548ac
- hsa-miR-548as-3p
- hsa-miR-548av-3p
- hsa-miR-548bb-3p
- hsa-miR-548d-3p
- hsa-miR-548h-3p
- hsa-miR-548z
- hsa-miR-615-3p
- hsa-miR-92a-1-5p

microRNA set: histone methyltransferase complex
